thiolester hydrolase activity
Homo sapiens, Gene Ontology annotations

Catalysis of the reaction: RCO-SR' + H2O = RCOOH + HSR'. This reaction is the hydrolysis of a thiolester bond, an ester formed from a carboxylic acid and a thiol (i.e., RCO-SR'), such as that found in acetyl-coenzyme A.

Identifier: GO:0016790
Synonyms: thiolesterase activity
Parent terms: is a hydrolase activity, acting on ester bonds
Child terms with annotated genes: hydroxyacylglutathione hydrolase activity (3); palmitoyl-(protein) hydrolase activity (14); acyl-CoA hydrolase activity (30); fatty acyl-[ACP] hydrolase activity (2); S-formylglutathione hydrolase activity (1)
Aspect: molecular function
Evidence codes: IBA biological aspect of ancestor; IDA direct assay; IEA electronic annotation; NAS non-traceable author statement

Genes annotated directly (2):
- PPT2 (palmitoyl-protein thioesterase 2): enables, IDA PMID:10417332; NAS PMID:9341199; IEA
- PNKD (PNKD metallo-beta-lactamase domain containing): enables, IBA

Genes annotated directly: enables, IEA (10):
- ACOT1 (acyl-CoA thioesterase 1)
- ACOT11 (acyl-CoA thioesterase 11)
- ACOT12 (acyl-CoA thioesterase 12)
- ACOT2 (acyl-CoA thioesterase 2)
- ACOT4 (acyl-CoA thioesterase 4)
- ACOT6 (acyl-CoA thioesterase 6)
- ACOT7 (acyl-CoA thioesterase 7)
- BAAT (bile acid-CoA:amino acid N-acyltransferase)
- LOC344967 (acyl-CoA thioesterase 7 pseudogene)
- PTPRT (protein tyrosine phosphatase receptor type T)

Further genes annotated to more specific terms (34):
- ABCD1 (ATP binding cassette subfamily D member 1)
- ABCD2 (ATP binding cassette subfamily D member 2)
- ABCD3 (ATP binding cassette subfamily D member 3)
- ABHD10 (abhydrolase domain containing 10, depalmitoylase)
- ABHD12 (abhydrolase domain containing 12, lysophospholipase)
- ABHD13 (abhydrolase domain containing 13)
- ABHD17A (abhydrolase domain containing 17A, depalmitoylase)
- ABHD17B (abhydrolase domain containing 17B, depalmitoylase)
- ABHD17C (abhydrolase domain containing 17C, depalmitoylase)
- ACAA2 (acetyl-CoA acyltransferase 2)
- ACOT13 (acyl-CoA thioesterase 13)
- ACOT8 (acyl-CoA thioesterase 8)
- ACOT9 (acyl-CoA thioesterase 9)
- ACSBG2 (acyl-CoA synthetase bubblegum family member 2)
- CLN5 (CLN5 lysosomal BMP synthase)
- CLYBL (citramalyl-CoA lyase)
- CPT1C (carnitine palmitoyltransferase 1C)
- DESI1 (desumoylating isopeptidase 1)
- DESI2 (desumoylating isopeptidase 2)
- ESD (esterase D)
- FASN (fatty acid synthase)
- HADHA (hydroxyacyl-CoA dehydrogenase trifunctional multienzyme complex subunit alpha)
- HAGH (hydroxyacylglutathione hydrolase)
- HAGHL (hydroxyacylglutathione hydrolase like)
- HIBCH (3-hydroxyisobutyryl-CoA hydrolase)
- LYPLA1 (lysophospholipase 1)
- LYPLA2 (lysophospholipase 2)
- LYPLAL1 (lysophospholipase like 1)
- MBLAC2 (metallo-beta-lactamase domain containing 2)
- OLAH (oleoyl-ACP hydrolase)
- PLA2G6 (phospholipase A2 group VI)
- PPT1 (palmitoyl-protein thioesterase 1)
- THEM4 (thioesterase superfamily member 4)
- THEM5 (thioesterase superfamily member 5)
